Disease: Deafness
Species: Homo sapiens
Database: Rat Genome Database disease ontology annotations
Description: A general term for the complete loss of the ability to hear from both ears.
Identifier: DOID:9008681
Synonyms: Acquired Deafness; Bilateral Deafness; Complete Hearing Loss; Deaf Mutism; Extreme Hearing Loss; Prelingual Deafness
Parent terms: is a Hearing Loss
Child terms with annotated genes: nonsyndromic deafness (184); temtamy preaxial brachydactyly syndrome (1); Muckle-Wells syndrome (2); Perrault syndrome (11); ITM2B-related cerebral amyloid angiopathy 2 (1); hereditary sensory neuropathy type 1E (1); Burn-McKeown syndrome (1); autosomal dominant congenital deafness with onychodystrophy (1); X-linked intellectual disability-hypotonic facies syndrome-1 (2); X-linked mental retardation Gustavson type (1); Siddiqi syndrome (1); multiple synostoses syndrome 1 (2); Tietz syndrome (1); 3-methylglutaconic aciduria with deafness, encephalopathy, and Leigh-like syndrome (1); X-linked Alport syndrome (5); autosomal dominant nonsyndromic deafness 65 (1); high myopia-sensorineural deafness syndrome (1); Keipert syndrome (1); X-linked retinitis pigmentosa and sinorespiratory infections (2); LEUKOENCEPHALOPATHY, PROGRESSIVE, INFANTILE-ONSET, WITH OR WITHOUT DEAFNESS (1); COLOBOMA, OSTEOPETROSIS, MICROPHTHALMIA, MACROCEPHALY, ALBINISM, AND DEAFNESS (1); Fine-Lubinsky Syndrome (3); Hypokalemic Tubulopathy and Deafness (1); DEAFNESS, CATARACT, IMPAIRED INTELLECTUAL DEVELOPMENT, AND POLYNEUROPATHY (1); Mandibular Hypoplasia, Deafness, Progeroid Features, and Lipodystrophy Syndrome (1); DEAFNESS, CONGENITAL, AND ADULT-ONSET PROGRESSIVE LEUKOENCEPHALOPATHY (1); Sinoatrial Node Dysfunction and Deafness (1); Deaf-Blind Disorders (51); Keratitis-Ichthyosis-Deafness Syndrome (2); Noninsulin-Dependent Diabetes Mellitus with Deafness (3); Congenital Myopathy with Neuropathy and Deafness (1)
Evidence codes: EXP inferred from experiment; IAGP association of genotype and phenotype; IDA direct assay; IMP mutant phenotype; ISO sequence orthology

Genes annotated directly (57):
- KCNK1 (potassium two pore domain channel subfamily K member 1): ISO PMID:17884299
- USH1G (USH1 protein network component sans): IAGP from ClinVar; IAGP PMID:12588794; IAGP from ClinVar PMID:25741868
- KCNQ1 (potassium voltage-gated channel subfamily Q member 1): ISO PMID:16368876
- JAG1 (jagged canonical Notch ligand 1): EXP from CTD PMID:12022040; IAGP from ClinVar PMID:25741868
- TMC1 (transmembrane channel like 1): IAGP from ClinVar; IAGP from ClinVar PMID:11850618; IAGP from ClinVar PMID:25741868
- CACNA1D (calcium voltage-gated channel subunit alpha1 D): EXP from CTD PMID:15357422; ISO PMID:10929716
- KCNK10 (potassium two pore domain channel subfamily K member 10): ISO PMID:17884299
- CDH23 (cadherin related 23): IAGP from ClinVar; IAGP from ClinVar PMID:30303587
- AK2 (adenylate kinase 2): EXP from CTD PMID:19043416
- RET (ret proto-oncogene): ISO PMID:16738479
- GJB2 (gap junction protein beta 2): EXP from CTD PMID:16172043; IAGP from ClinVar; IAGP from ClinVar PMID:10204859; 2 more
- CRYM (crystallin mu): IAGP PMID:12471561
- SLC19A2 (solute carrier family 19 member 2): IAGP PMID:10391221
- GJB3 (gap junction protein beta 3): EXP from CTD PMID:9843210
- POU4F3 (POU class 4 homeobox 3): IAGP PMID:9506947
- ESR2 (estrogen receptor 2): ISO PMID:19293293
- COCH (cochlin): susceptibility, IAGP PMID:9806553
- CDC14A (cell division cycle 14A): EXP from CTD PMID:29293958
- LRRC51 (leucine rich repeat containing 51): EXP from CTD PMID:18953341
- POLA1 (DNA polymerase alpha 1, catalytic subunit): IAGP from ClinVar PMID:25741868
- KCNK3 (potassium two pore domain channel subfamily K member 3): ISO PMID:17884299
- LOXHD1 (lipoxygenase homology PLAT domains 1): IAGP from ClinVar PMID:19732867; IAGP from ClinVar PMID:25741868
- KCNJ10 (potassium inwardly rectifying channel subfamily J member 10): ISO PMID:12618319
- ADGRV1 (adhesion G protein-coupled receptor V1): IAGP from ClinVar PMID:25741868
- ADGRG1 (adhesion G protein-coupled receptor G1): IAGP from ClinVar PMID:25741868
- PCDH15 (protocadherin related 15): EXP from CTD PMID:10978835; IAGP from ClinVar; ISO PMID:19151506
- SLC26A5 (solute carrier family 26 member 5): EXP from CTD PMID:12719379
- MT-RNR1 (mitochondrially encoded 12S RNA): EXP from CTD PMID:12031626
- MSRB3 (methionine sulfoxide reductase B3): IAGP from ClinVar PMID:25741868
- TRIOBP (TRIO and F-actin binding protein): IAGP from ClinVar; IAGP from ClinVar PMID:24033266
- EPS8 (EGFR pathway substrate 8, signaling adaptor): IAGP from ClinVar PMID:25741868
- CLDN14 (claudin 14): EXP from CTD PMID:11163249 | susceptibility, IAGP PMID:11163249
- POU3F4 (POU class 3 homeobox 4): IAGP from ClinVar; IAGP from ClinVar PMID:29287890; IAGP PMID:7839145; 1 more
- ESPN (espin): EXP from CTD PMID:15286153; IAGP from ClinVar; IAGP from ClinVar PMID:25741868; 1 more
- ILDR1 (immunoglobulin like domain containing receptor 1): IAGP from ClinVar; IAGP from ClinVar PMID:21255762
- IGF1 (insulin like growth factor 1): ISO PMID:20661454
- KCNE1 (potassium voltage-gated channel subfamily E regulatory subunit 1): IAGP from ClinVar; IAGP from ClinVar PMID:10973849
- DIAPH1 (diaphanous related formin 1): IAGP from ClinVar PMID:24781755
- OTOF (otoferlin): EXP from CTD PMID:17967520; IAGP from ClinVar; IAGP from ClinVar PMID:12525542; 2 more
- IDS (iduronate 2-sulfatase): IAGP from ClinVar PMID:25741868
- PAX3 (paired box 3): EXP from CTD PMID:14556253
- POLD1 (DNA polymerase delta 1, catalytic subunit): EXP from CTD PMID:23770608
- MYH9 (myosin heavy chain 9): IAGP from ClinVar; IAGP from ClinVar PMID:10973259; IAGP from ClinVar PMID:12237319; 1 more
- TMTC2 (transmembrane O-mannosyltransferase targeting cadherins 2): EXP from CTD PMID:27311106
- AQP4 (aquaporin 4): ISO PMID:11406631
- MT-ND5 (mitochondrially encoded NADH dehydrogenase 5): IAGP from ClinVar PMID:28027978
- COL4A5 (collagen type IV alpha 5 chain): IAGP from ClinVar PMID:25741868
- GJB1 (gap junction protein beta 1): treatment, ISO PMID:21813206
- SERAC1 (serine active site containing 1): EXP from CTD PMID:22683713
- TRIO (trio Rho guanine nucleotide exchange factor): IAGP from ClinVar PMID:25741868
- BDNF (brain derived neurotrophic factor): EXP from CTD PMID:18607918 | treatment, IDA PMID:21452221; ISO PMID:23150788
- PJVK (pejvakin): EXP from CTD PMID:17329413; IAGP from ClinVar; IAGP from ClinVar PMID:17301963; 1 more
- AFG2A (AAA ATPase AFG2A): IAGP from ClinVar PMID:25741868
- SMAD4 (SMAD family member 4): EXP from CTD PMID:22158539
- MITF (melanocyte inducing transcription factor): EXP from CTD PMID:9158138
- SLC26A4 (solute carrier family 26 member 4): IAGP from ClinVar; IAGP from ClinVar PMID:11317356; IAGP PMID:12676893; 6 more
- MYO7A (myosin VIIA): IAGP from ClinVar; IAGP from ClinVar PMID:22135276; IAGP from ClinVar PMID:25741868; 3 more

Genes annotated directly: IAGP from ClinVar (15):
- WHRN (whirlin)
- LHFPL5 (LHFPL tetraspan subfamily member 5)
- TMPRSS3 (transmembrane serine protease 3)
- GPSM2 (G protein signaling modulator 2)
- GRXCR1 (glutaredoxin and cysteine rich domain containing 1)
- GLI2 (GLI family zinc finger 2)
- BDP1 (BDP1 general transcription factor IIIB subunit)
- POLR2C (RNA polymerase II subunit C)
- CLCNKA (chloride voltage-gated channel Ka)
- ANKRD11 (ankyrin repeat domain 11)
- OTOG (otogelin)
- PTPRQ (protein tyrosine phosphatase receptor type Q)
- MYO15A (myosin XVA)
- TBC1D24 (TBC1 domain family member 24)
- MARVELD2 (MARVEL domain containing 2)

Further genes annotated to more specific terms (216):
ABCC1, ACTG1, ADAMTS1, ADCY1, AFG2B, AIFM1, ALG10B, AP1B1, ARSG, ATOH1, ATP11A, ATP2B2, ATP6V1B1, ATP6V1B2, ATRX, BSND, C10orf105, CABP2, CAMK2A, CAMK2B, CAT, CCDC50, CD164, CDK13, CEACAM16,
CEACAM16-AS1, CEP135, CEP250, CGN, CHSY1, CIB2, CISD2, CLCN3, CLDN9, CLIC5, CLPP, CLRN1, CLRN2, CNKSR1, COASY, COL11A1, COL11A2, COL4A4, COL4A6, COQ8A, CRX, CTBP1, DAP3, DCDC2, DGKQ,
DIABLO, DIAPH3, DMXL2, DNMT1, DSPP, DYSF, ELMOD3, EPHA10, EPS8L2, ERAL1, ESRP1, ESRRB, EYA4, FBN1, FGFRL1, FITM2, FMN1, FN1, FOXI1, FSHR, GAB1, GAS2, GDF5, GIPC3, GJB4,
GJB6, GPC4, GPN2, GPR156, GPRASP2, GRAP, GREB1L, GRHL2, GRXCR2, GSDME, GSK3B, H1-4, HARS1, HARS2, HDAC6, HDLBP, HGF, HOMER2, HSD17B4, HUWE1, IL1RN, ITM2B, KARS1, KCNJ16, KCNQ4,
KIAA0586, KIF11, KIFBP, KITLG, KLC2, LARS2, LMNA, LMX1A, LOC126806529, LOC129932519, LOC129932532, LOC129932535, LOC129932544, LOC130003959, LOC132088648, LOC132088651, LOC132088654, LOC132088660, LRTOMT, MAP1B, MCM2, MET, METTL13, MINAR2, MIR96,
MPDZ, MPZL2, MRPL49, MSR1, MSX1, MT-ND1, MT-TE, MT-TK, MT-TL1, MT-TS2, MYH14, MYO1A, MYO3A, MYO6, NARS2, NLRP3, NOG, OSBPL2, OTOA, OTOGL, P2RX2, PDE1C, PDZD7, PI4KB, PITX2,
PKHD1L1, PLS1, PNPT1, POR, PPIP5K2, PROM1, PRPH2, PRPS1, PSAP, PSMC3, RAB33A, RAI1, RBMX, RDX, REST, RIPOR2, ROR1, RPGR, RYR1, S1PR2, SCD5, SERPINB6, SIRT3, SIX1, SLC12A2,
SLC17A8, SLC39A13, SLC44A4, SLC4A7, SLC52A2, SLITRK6, SMPX, SPNS2, SPTBN4, STRC, STX4, SYNE4, TBCEL-TECTA, TBL1Y, TECTA, TGFA, TGFB3, THOC1, TIMM8A, TJP2, TMEM132E, TMEM43, TMIE, TMTC4, TNC,
TOGARAM2, TPRN, TRMU, TRPV4, TRRAP, TSPEAR, TWNK, TXNL4A, USH1C, USH2A, USH2A-AS1, USP48, WBP2, WFS1, ZC3H12C, ZFHX4
